GTEx eQTL 2025
Organism: Homo sapiens
Source: Harmonizome
Significance values for all gene-SNP pairs testing likelihood that SNP affects gene expression

## chr11_93756037_C_T_b38
SNP on Chromosome 11 (Genotype Tissue Expression, rs7950574)
Genes: BKGD

## chr1_45480081_CAA_C_b38
SNP on Chromosome 1 (Genotype Tissue Expression, rs77634270)
Genes: CCDC163

## chr17_6814021_C_T_b38
SNP on Chromosome 17 (Genotype Tissue Expression, rs76186869)
Genes: TEKT1

## chr7_30795951_T_C_b38
SNP on Chromosome 7 (Genotype Tissue Expression, rs2391919)
Genes: MINDY4

## chr5_74638399_A_G_b38
SNP on Chromosome 5 (Genotype Tissue Expression, rs3822447)
Genes: ENC1

## chr15_99236825_T_C_b38
SNP on Chromosome 15 (Genotype Tissue Expression, rs34543682)
Genes: TTC23

## chr11_9103681_C_A_b38
SNP on Chromosome 11 (Genotype Tissue Expression, rs34605207)
Genes: SCUBE2

## chr7_74134216_G_T_b38
SNP on Chromosome 7 (Genotype Tissue Expression, rs452089)
Genes: LIMK1, EIF4H

## chr5_178486590_A_G_b38
SNP on Chromosome 5 (Genotype Tissue Expression, rs684612)
Genes: COL23A1

## chr15_41836370_C_G_b38
SNP on Chromosome 15 (Genotype Tissue Expression, rs2303516)
Genes: PLA2G4B, JMJD7

## chr12_122710089_C_T_b38
SNP on Chromosome 12 (Genotype Tissue Expression, rs602293)
Genes: HCAR3

## chr20_45776018_C_T_b38
SNP on Chromosome 20 (Genotype Tissue Expression, rs6124742)
Genes: WFDC10B, WFDC13, WFDC3

## chr12_49011960_A_C_b38
SNP on Chromosome 12 (Genotype Tissue Expression, rs11168822)
Genes: DDN, PRKAG1

## chr6_32644511_A_G_b38
SNP on Chromosome 6 (Genotype Tissue Expression, rs9273075)
Genes: HLA-DQB2

## chr7_64956469_A_G_b38
SNP on Chromosome 7 (Genotype Tissue Expression, rs13226629)
Genes: ERV3-1

## chr12_57475664_T_C_b38
SNP on Chromosome 12 (Genotype Tissue Expression, rs2277318)
Genes: ARHGAP9

## chr15_63375207_A_C_b38
SNP on Chromosome 15 (Genotype Tissue Expression, rs16946963)
Genes: CA12

## chr17_74606478_C_T_b38
SNP on Chromosome 17 (Genotype Tissue Expression, rs514602)
Genes: RAB37, NHERF1

## chr9_122406599_C_T_b38
SNP on Chromosome 9 (Genotype Tissue Expression, rs35918962)
Genes: OR1J2, OR1L8

## chr3_33412104_T_C_b38
SNP on Chromosome 3 (Genotype Tissue Expression, rs72852084)
Genes: FBXL2

## chr14_92472344_G_C_b38
SNP on Chromosome 14 (Genotype Tissue Expression, rs10150169)
Genes: RIN3

## chrX_100728930_G_A_b38
SNP on Chromosome X (Genotype Tissue Expression, rs2858177)
Genes: SYTL4

## chr15_52273528_G_C_b38
SNP on Chromosome 15 (Genotype Tissue Expression, rs71472935)
Genes: MYO5C

## chr16_4480805_A_T_b38
SNP on Chromosome 16 (Genotype Tissue Expression, rs7195361)
Genes: NMRAL1, HMOX2

## chr12_57775578_T_C_b38
SNP on Chromosome 12 (Genotype Tissue Expression, rs10877017)
Genes: EEF1AKMT3, TSFM

## chr5_65861938_A_G_b38
SNP on Chromosome 5 (Genotype Tissue Expression, rs77591999)
Genes: ERBIN

## chr18_52909601_G_C_b38
SNP on Chromosome 18 (Genotype Tissue Expression, rs12455748)
Genes: DCC

## chr1_32854102_C_T_b38
SNP on Chromosome 1 (Genotype Tissue Expression, rs785275)
Genes: FNDC5

## chr8_109360142_T_C_b38
SNP on Chromosome 8 (Genotype Tissue Expression, rs7002606)
Genes: PKHD1L1

## chr16_88616182_C_T_b38
SNP on Chromosome 16 (Genotype Tissue Expression, rs4782386)
Genes: CYBA

